Organism: Caenorhabditis elegans
Source: Gene Ontology annotations
Aspect: cellular component
Evidence codes: IBA biological aspect of ancestor

Genes annotated directly: part of, IBA (7):
daf-3, sma-3, sma-2, daf-14, sma-4, tag-68, daf-8

GO term: heteromeric SMAD protein complex
A protein complex composed of SMAD family proteins, a transcription factor complex which binds to the promoters of target genes and recruits co-activators and histone acetyltransferases, facilitating transcription. Phosphorylation of the non-SMAD4 subunit(s) enables binding of SMAD4 to form heteromeric complexes that enter the nucleus to initiate gene transcription. DNA-binding specificity is conferred by other transcription factors binding to SMAD complexes. Interactions with coactivators or corepressors modulate their transcriptional activity. Can be heterotrimeric or heterodimeric.
Identifier: GO:0071144
Parent terms: is a SMAD protein complex; is a RNA polymerase II transcription regulator complex
